Organism: Mus musculus
Source: CellMarker 2.0
Tissue: Artery
Condition: normal

Marker genes (1):
- Rbfox3 (RNA binding protein, fox-1 homolog (C. elegans) 3): reported as NeuN; experiment (PMID 21892690, 23784982)

Cell type: Neuron, Artery
Cell Ontology: CL:0000540
Papers: Inhibition of neuron-specific CREB dephosphorylation is involved in propofol and ketamine-induced neuroprotection against cerebral ischemic injuries of mice. Neurochemical research 2011 (PMID 21892690) | MR elastography in a murine stroke model reveals correlation of macroscopic viscoelastic properties of the brain with neuronal density. NMR in biomedicine 2013 (PMID 23784982)
